metathoracic tracheal pit
Drosophila melanogaster, Alliance of Genome Resources curated wild-type expression

Tracheal pit of the third thoracic segment of the embryo.

Identifier: FBbt:00000200
Synonyms: tracheal pit 2
Parent terms: is a metathoracic tracheal primordium; is a tracheal pit

Genes expressed here (1):
- unpg (unplugged): (embryonic stage 13, immunohistochemistry) PMID:8582298; (embryonic stage 13, RNA in situ) PMID:8582298
